GO term: modified amino acid catabolic process
Species: Bos taurus
Database: Gene Ontology annotations
Description: The chemical reactions and pathways resulting in the breakdown of compounds derived from amino acids, organic acids containing one or more amino substituents.
Identifier: GO:0042219
Synonyms: amino acid derivative catabolic process; cellular amino acid derivative breakdown; cellular amino acid derivative catabolic process; cellular amino acid derivative catabolism; cellular amino acid derivative degradation; cellular modified amino acid breakdown
Parent terms: is a modified amino acid metabolic process; is a catabolic process
Child terms with annotated genes: amino-acid betaine catabolic process (1); phosphatidylserine catabolic process (3); glutathione catabolic process (7); folic acid-containing compound catabolic process (2); trans-4-hydroxy-L-proline catabolic process (1); prenylcysteine catabolic process (2); thyroid hormone catabolic process (3)
Aspect: biological process
Evidence codes: IEA electronic annotation; ISS sequence or structural similarity

Genes annotated directly (1):
- GGACT (gamma-glutamylamine cyclotransferase): involved in, IEA; ISS

Further genes annotated to more specific terms (19):
ABHD12, ABHD12B, ABHD16A, ALDH1L1, ALDH1L2, BHMT, CHAC1, CHAC2, DIO1, DIO2, DIO3, DPEP1, GGT1, GGT5, GGT7, OPLAH, PCYOX1, PCYOX1L, PRODH2
